Phenotype: chromatin remodeling
Species: Danio rerio
Database: ZFIN single-gene phenotypes, by affected structure or process
Description: A dynamic process of chromatin reorganization resulting in changes to chromatin structure. These changes allow DNA metabolic processes such as transcriptional regulation, DNA recombination, DNA repair, and DNA replication.
Identifier: GO:0006338
Synonyms: chromatin modeling; chromatin modelling; chromatin remodelling
Parent terms: is a chromatin organization
Child terms with annotated genes: epigenetic regulation of gene expression (3)
Aspect: biological process

Genes whose perturbation gives this phenotype (3):
- nanog (nanog homeobox): (disrupted) nanog<m1435/m1435> ZDB-PUB-200116-10
- pou5f3 (POU domain, class 5, transcription factor 3): (decreased process quality) pou5f3<m793/m793> ZDB-PUB-220212-2; (disrupted) pou5f3<zf3267/zf3267> ZDB-PUB-200116-10
- sox19b (SRY-box transcription factor 19b): (decreased process quality) sox19b<m1434/m1434> ZDB-PUB-220212-2; (disrupted) sox19b<zf3268/zf3268> ZDB-PUB-200116-10

Further genes annotated to more specific terms (3):
rnf4, znf644a, znf644b
